# Elevated urinary succinyladenosine level

Organism: Homo sapiens
Source: Human Phenotype Ontology gene annotations

The amount of succinyladenosine in the urine, normalized for urine concentration, is above the upper limit of normal.

Genes with this phenotype in their diseases (1):
- ADSL (adenylosuccinate lyase): adenylosuccinate lyase deficiency (OMIM:103050, 6/6)

Identifier: HP:6000113
Parent terms: is a Abnormal urinary purine level
